Relations of Homo sapiens SGCG in MSigDB transcription factor motif sets, through Pathway Commons

SGCG has its expression controlled by MEF2A; MYOD1; REPIN1; TFAP4; UBP1.